ETOPERIDONE
Homo sapiens, Probes & Drugs

Targets (17):
- ADRA1A (adrenoceptor alpha 1A): biochemical pActivity 7.42
- ADRA1B (adrenoceptor alpha 1B): antagonist
- ADRA1D (adrenoceptor alpha 1D): antagonist
- ADRA2A (adrenoceptor alpha 2A): biochemical pActivity 6.24
- ADRA2B (adrenoceptor alpha 2B): antagonist
- ADRA2C (adrenoceptor alpha 2C): antagonist
- CHRM1 (cholinergic receptor muscarinic 1): antagonist
- CHRM2 (cholinergic receptor muscarinic 2): antagonist
- CHRM3 (cholinergic receptor muscarinic 3): antagonist
- CHRM4 (cholinergic receptor muscarinic 4): antagonist
- CHRM5 (cholinergic receptor muscarinic 5): antagonist
- DRD2 (dopamine receptor D2): antagonist; biochemical pActivity 5.64
- HRH1 (histamine receptor H1): biochemical pActivity 5.51
- HTR1A (5-hydroxytryptamine receptor 1A): biochemical pActivity 7.07
- HTR2A (5-hydroxytryptamine receptor 2A): antagonist
- HTR2C (5-hydroxytryptamine receptor 2C): agonist; biochemical pActivity 7.44
- SLC6A4 (solute carrier family 6 member 4): biochemical pActivity 6.05
